Organism: Homo sapiens
Source: ChEA3 tissue library, skin
Content: genes co-expressed with the factor in samples of this tissue

Co-expressed genes (299):
CDH19, ALX1, ROPN1B, ST3GAL6, FGFBP2, HSPA12A, IGSF11, STK32A, TRIM9, GPR37, CTXND1, CMTM5, GAPDHS, LGI4, BCHE, PTPRJ, HHATL, GPM6B, MCOLN3, HMCN1, FAM149A, SLC24A5, FBXO7, PCDH7, CHL1,
ZNF704, MITF, EXTL1, AHCYL2, ETV5, ERBB3, EDNRB, ANKS1A, CHCHD6, ATP4B, PAX3, ZNF106, SGK3, F5, RRAGD, GAS7, AKAP19, CCDC50, ITIH6, KAT2B, RP11-145O15.2, OSBPL9, MXI1, S100B, LHFPL3,
NRG3, CBX3P7, LONP2, ARHGAP42, COL11A2, RPS8, H2AC20, ANK2, HPS5, MFAP3L, RLBP1, SLC6A15, ATRNL1, GYG2, ST3GAL5, AKT3, CNTN1, DCT, ADGRB3, SGCD, PTAR1, HKDC1, PDLIM1P4, TSGA10IP, NLGN1,
CRTAC1, HPGD, GJB1, QPCT, MYO5A, RPS6, BIRC7, ETV1, LRRK2, TECTB, SEPTIN4, ATP8A1, BACE2, SNX25, ASAH1, LYST, FGD4, TRPM1, CPQ, DISC1, MCMDC2, FARP2, KCTD10P1, NFATC2, NRCAM,
SEMA3D, PHLPP1, METTL9, RNF144A, AC093787.1, HNMT, DMXL1, ZC3H12C, GNG2, PRKD3, H2AC6, CLASP2, RPS18, RPL10A, IL16, PLP1, MIA, MTURN, SETDB2, ZBTB10, GLRX5, MPPED2, CFH, CORO2B, BCAN,
GPNMB, STX7, TDRD3, ACP5, PIR, CRYL1, RPL39P29, RPL34, KCNT2, LZTS1, BCL2, RP11-726G1.1, CTD-2146O16.1, PPP1R9A, S100A1, INPP4B, ADAM23, TYR, CRYM, SLC23A2, MLANA, ST8SIA6, TOMM7, FMN1, RPL31,
CREBL2, RPL37A, SNCA, CHRM1, RP11-367O10.1, HFM1, MYEF2, PFKFB2, ACCSL, LSAMP, CTB-78O21.1, ABCA5, ANGPTL7, DSTYK, TRIM51, NSG1, TRIM2, MEGF10, RP11-508N12.3, LIPT1P1, CSPG4, IRF4, RPL30, ITGA9, TTYH2,
GPD1L, ABCA10, ANKRD50, RP5-916O11.3, AP1S2, ROPN1, RPL13, FCGRT, CSGALNACT1, AQP1, SNX1, CCSER1, ATP6V1B2, CHADL, PLEKHB1, KCNJ13, UBL3, BTBD3, NELL1, HYDIN2, WDFY1, CASD1, LIMD1, CADPS2, SDCBP,
BTG1, PTPRM, BP-21264C1.1, SORT1, SLITRK2, PRAME, SLC2A13, APOE, VPS51, GNG7, PAG1, NKAIN3, RP11-386B1.1, ELOVL2, PLXNC1, RP11-203P23.2, PYURF, ASPNAT, ARHGAP31, MOK, DNAI3, PMP2, RELL1, HSD17B11, SPRED1,
TMEM229B, TMEM204, COL24A1, COLGALT2, GALNTL6, GAS2L3, RPA2P1, ASB9, FBXL5, CTD-2547E10.6, SORBS1, HPSE2, PDE3B, MAGED2, EPHA5, CYP39A1, DPY19L2, FABP7, RGS12, SHC4, SLCO4A1, MDGA2, CRISPLD1, ZBTB37, FRZB,
FRG2HP, ARHGAP5, STAT5A, BCL2A1, OSBPL1A, MGAT5, TMTC2, RPL15, SLC25A4, TDRD7, SLC35F1, SLC2A3P2, C10orf90, MCAM, RP11-46I1.2, SLC45A2, DIPK1B, KANSL1L, ARSD, AC012314.1, AC012314.2, AC012314.3, AC012314.4, AC012314.5, AC012314.6,
RPS29, RPS14, RPS17, BBS2, MBP, KIF13B, MTR, DUSP4, ENDOD1, RPL9P8, SORCS1, SOX10, GNB4, CTD-2302A16.2, RP11-361A21.3, APOC1, RPSAP50, ALDH7A1P2, RALGAPA1, CAPN3, MEF2C, LETMD1, LINGO2, CYTH3

Transcription factor: RXRG (retinoid X receptor gamma)
